# secretion

Organism: Gallus gallus
Source: Gene Ontology annotations
Aspect: biological process
Evidence codes: IBA biological aspect of ancestor; IEA electronic annotation

The controlled release of a substance by a cell or a tissue.

Genes annotated directly (2):
- FBLN5 (fibulin 5): involved in, IEA
- UNC13D (unc-13 homolog D): involved in, IBA

Further genes annotated to more specific terms (194):
MAFA, NR4A3, RAB11A, DRD2, RAB31, ABCB11, GNAI1, FGG, RPH3AL, DDO, SELENOT, PCSK6, CLNK, TGFB1, RAB40B, FAM3B, HNF1A, PLA2G2A, SYT6, CHRM3, INHBA, SYN3, LOC422308, TBX3, STX19,
RAB11AL, WASHC1, STX1A, LOC415414, MYH9, EDN3, SCAMP3, FGF10, RAB11FIP5, WNK4, SVBP, ABCB1, SV2A, A0A8V0Y4I2, STXBP3, PLA2G10L, EXOC4, PLA2G2E, RAB26, A0A8V0XMR8, GRP, SNCG, TRAPPC11, STEAP2, A0A8V0X654,
SYT9, APOLD1, CHRM5, A0A8V1A6N8, SYN2, SYTL5, MON1A, ADAM8, STXBP1, NR3C1, SYTL3, VIP, UNC13A, SYNGR1, RAB10, EXOC3L, FFAR4, SEL1L, SLC30A8, RAB8A, RAB11FIP1, EXOC3L4, SYT13, PLA2G10, EXOC3,
VAMP7, AGR2, STX3, SYT4, COPS5, FURIN, HPS6, BLOC1S6, PARK7, ABCA1, TMEM167A, EDNRB, TNFAIP2, SYTL2L, EXOC6B, SLC51A, BEST1, EXOC2, TMEM63B, EXOC7, SYTL4, A0A8V0ZHX9, KCNQ1, PTPRN, SYT11,
LIN7C, MIA3, CRHBP, RIMS3, TPH1, SCAMP4, KIT, CHGA, CADPS2, HRH2, AQP1, RAB8B, SYK, SYTL1, MIA2, TMCO7, A0A8V1AB59, SYT1, SLC4A9, DOC2B, RAB11FIP2, EXOC6, KCNK7, SLC18A2, FAM129B,
PLA2G12B, RIMS4, ERP29, SYT8, CPLX3, CPLX1, FSHR, GPLD1, OTOF, SDF4, NMUR2, ADCYAP1, TMED10, CPLX2, SNAP25, RIMS1, RPH3A, PLA2G5, SNX19, SNAP29, FZD4, RAB10L, EXOC8, AQP5, DRD4,
PLA2G4A, OC90, PRSS12, SLC9A3R1, STXBP5L, A0A8V1ABB1, A0A8V0ZLT6, EXOC3L1, PDZD11, PRICKLE1, NFKBIZ, LOC769223, NAGPA, PROCA1, MYH10, RAB3A, GNRH1, CADPS, ANO1, TANGO2, STX17, STX11, ADAM17, WLS, PTRF,
PLA2G12A, NOS2, TVP23A, SYNGR2, EXOC5, A0A8V0Y343, PLEK, RAB3C, SYT7, HNF1B, FSHB, EXOC1, CEL, SNAP23, TMEM79, RIMS2, SYTL2, CCDC53, CPLX4

Identifier: GO:0046903
Parent terms: is a transport
Child terms with annotated genes: histamine secretion (1); peptide secretion (22); body fluid secretion (9); canalicular bile acid transport (1); icosanoid secretion (17); secretion by cell (163); secretion by tissue (9); acid secretion (8); surfactant secretion (1)
